Organism: Schizosaccharomyces pombe
Source: Gene Ontology annotations
Aspect: molecular function
Evidence codes: ISO sequence orthology

Genes annotated directly (1):
- SPOM_SPAC6B12.04C (aminotransferase class I and II): enables, ISO

GO term: L-2-aminoadipate:2-oxoglutarate transaminase activity
Catalysis of the reaction: L-2-aminoadipate + 2-oxoglutarate = 2-oxoadipate + L-glutamate.
Identifier: GO:0047536
Synonyms: 2-aminoadipate aminotransferase activity; 2-aminoadipate transaminase activity
Parent terms: is a transaminase activity
